microRNA set: LINC00888
Species: Homo sapiens
Database: miEAA, NPInter mature

microRNAs (1):
hsa-miR-3129-5p
